Organism: Homo sapiens
Source: Human Phenotype Ontology gene annotations

Genes with this phenotype in their diseases (9):
- RUNX2 (RUNX family transcription factor 2): cleidocranial dysplasia 1 (OMIM:119600, 1/1)
- FIG4 (FIG4 phosphoinositide 5-phosphatase): Yunis-Varon syndrome (OMIM:216340, 1/1)
- POLR3A (RNA polymerase III subunit A): Wiedemann-Rautenstrauch syndrome (OMIM:264090)
- PTPN11 (protein tyrosine phosphatase non-receptor type 11): LEOPARD syndrome 1 (OMIM:151100)
- FGFR3 (fibroblast growth factor receptor 3): Achondroplasia (ORPHA:15, frequent)
- PTCH1 (patched 1): holoprosencephaly 7 (OMIM:610828); basal cell nevus syndrome 1 (OMIM:109400)
- MPDU1 (mannose-P-dolichol utilization defect 1): MPDU1-congenital disorder of glycosylation (OMIM:609180, 1/3); MPDU1-CDG (ORPHA:79323, occasional)
- MDGA2 (MAM domain containing glycosylphosphatidylinositol anchor 2): developmental and epileptic encephalopathy 122 (OMIM:621608, 1/8)
- KRAS (KRas proto-oncogene, GTPase): oculoectodermal syndrome (OMIM:600268, occasional)

Phenotype: Parietal bossing
Parietal bossing is a marked prominence in the parietal region.
Identifier: HP:0000242
Synonyms: Biparietal bossing; Bossing of parietal bone
Parent terms: is a Abnormal parietal bone morphology
